Organism: Mus musculus
Source: Gene Ontology annotations
Aspect: biological process
Evidence codes: IGI genetic interaction; IMP mutant phenotype

Genes annotated directly (5):
- Gphb5 (glycoprotein hormone beta 5): acts upstream of or within, IMP (regulates thyroid hormone receptor signaling pathway) PMID:20223276
- Ncoa1 (nuclear receptor coactivator 1): acts upstream of or within, IGI with Ncor1 PMID:24550004
- Ncor1 (nuclear receptor co-repressor 1): acts upstream of or within, IGI with Ncoa1 PMID:24550004
- Prcp (prolylcarboxypeptidase (angiotensinase C)): acts upstream of or within, IMP PMID:22202165
- Thra: acts upstream of or within, IMP PMID:12869545

Further genes annotated to more specific terms (2):
- Rxra (retinoid X receptor alpha)
- Thrb

GO term: regulation of thyroid hormone receptor signaling pathway
Any process that modulates the frequency, rate or extent of a thyroid hormone mediated signaling pathway.
Identifier: GO:0002155
Synonyms: regulation of thyroid hormone mediated signaling pathway; regulation of thyroid hormone mediated signalling pathway
Parent terms: is a regulation of intracellular signal transduction
Regulates: regulates thyroid hormone receptor signaling pathway
Child terms with annotated genes: positive regulation of thyroid hormone receptor signaling pathway (3)
